Cell type: Olfactory sensory neuron, Carotid artery
Species: Mus musculus
Database: CellMarker 2.0
Cell Ontology: CL:0000207
Papers: Single cell transcriptome analysis of mouse carotid body glomus cells. The Journal of physiology 2016 (PMID 26940531)
Tissue: Carotid artery
Condition: normal

Marker genes (4):
- Cnga2 (cyclic nucleotide gated channel alpha 2): experiment (PMID 26940531)
- Adcy3 (adenylate cyclase 3): experiment (PMID 26940531)
- Omp (olfactory marker protein): experiment (PMID 26940531)
- Gnal (guanine nucleotide binding protein, alpha stimulating, olfactory type): experiment (PMID 26940531)
